ABCB10
Homo sapiens, miEAA, NPInter mature

microRNAs (46):
hsa-miR-1825, hsa-miR-649, hsa-miR-372-3p, hsa-miR-302d-3p, hsa-miR-105-3p, hsa-miR-4305, hsa-miR-541-3p, hsa-miR-4330, hsa-miR-373-3p, hsa-miR-495-3p, hsa-miR-512-3p, hsa-miR-1290, hsa-miR-520b-3p, hsa-miR-520e-3p, hsa-miR-302c-3p, hsa-miR-3159, hsa-miR-4272, hsa-miR-761, hsa-miR-625-3p, hsa-miR-520a-3p, hsa-miR-520f-3p, hsa-miR-10b-3p, hsa-miR-2115-3p, hsa-miR-3143, hsa-miR-3140-3p,
hsa-miR-490-3p, hsa-miR-374a-3p, hsa-miR-302a-3p, hsa-miR-148a-3p, hsa-miR-520d-3p, hsa-miR-513b-5p, hsa-miR-494-3p, hsa-miR-214-3p, hsa-miR-125b-2-3p, hsa-miR-183-3p, hsa-miR-520c-3p, hsa-miR-96-3p, hsa-miR-153-3p, hsa-miR-302e, hsa-miR-361-3p, hsa-miR-4276, hsa-miR-203a-3p, hsa-miR-152-3p, hsa-miR-3074-3p, hsa-miR-302b-3p, hsa-miR-148b-3p
